GO term: cellular response to superoxide
Species: Danio rerio
Database: Gene Ontology annotations
Description: Any process that results in a change in state or activity of a cell (in terms of movement, secretion, enzyme production, gene expression, etc.) as a result of a superoxide stimulus. Superoxide is the anion, oxygen-, formed by addition of one electron to dioxygen (O2) or any compound containing the superoxide anion.
Identifier: GO:0071451
Parent terms: is a response to superoxide; is a cellular response to oxygen radical
Child terms with annotated genes: removal of superoxide radicals (6)
Aspect: biological process
Evidence codes: IBA biological aspect of ancestor

Genes annotated directly (1):
- adprs (ADP-ribosylserine hydrolase): involved in, IBA

Further genes annotated to more specific terms (6):
prdx1, sod1, mb, cygb2, cygb1, sod3b
